# regulation of T cell apoptotic process (GO:0070232)

Organism: Homo sapiens
Source: miEAA, GO Annotations indirect mature

microRNAs (88):
- hsa-miR-152-3p
- hsa-miR-3978
- hsa-miR-5706
- hsa-miR-875-3p
- hsa-miR-378f
- hsa-miR-214-3p
- hsa-miR-138-5p
- hsa-miR-665
- hsa-miR-197-3p
- hsa-miR-15a-5p
- hsa-miR-103a-3p
- hsa-miR-3977
- hsa-miR-378e
- hsa-miR-29b-1-5p
- hsa-miR-4254
- hsa-miR-4292
- hsa-miR-940
- hsa-miR-4438
- hsa-miR-593-3p
- hsa-miR-411-5p
- hsa-miR-601
- hsa-miR-378d
- hsa-miR-744-3p
- hsa-miR-555
- hsa-miR-363-5p
- hsa-miR-195-5p
- hsa-miR-335-5p
- hsa-miR-4775
- hsa-miR-6128
- hsa-miR-4496
- hsa-miR-34b-5p
- hsa-miR-6742-3p
- hsa-miR-4503
- hsa-miR-3690
- hsa-miR-6838-5p
- hsa-miR-15b-5p
- hsa-miR-7151-3p
- hsa-miR-3149
- hsa-miR-4423-5p
- hsa-miR-3654
- hsa-miR-570-3p
- hsa-miR-4735-5p
- hsa-miR-200b-3p
- hsa-miR-103a-2-5p
- hsa-miR-3620-3p
- hsa-miR-380-5p
- hsa-miR-152-5p
- hsa-miR-16-5p
- hsa-miR-34a-3p
- hsa-miR-4793-3p
- hsa-miR-6791-5p
- hsa-miR-1273c
- hsa-miR-378b
- hsa-miR-124-3p
- hsa-miR-326
- hsa-miR-338-5p
- hsa-miR-504-5p
- hsa-miR-651-3p
- hsa-miR-378a-3p
- hsa-miR-378c
- hsa-miR-1299
- hsa-miR-194-5p
- hsa-miR-516b-5p
- hsa-miR-378i
- hsa-miR-6501-5p
- hsa-miR-6861-5p
- hsa-miR-128-3p
- hsa-miR-885-3p
- hsa-miR-513a-5p
- hsa-miR-198
- hsa-miR-708-5p
- hsa-miR-4715-3p
- hsa-miR-590-3p
- hsa-miR-378h
- hsa-miR-6872-3p
- hsa-miR-497-5p
- hsa-miR-1227-3p
- hsa-miR-6792-5p
- hsa-miR-324-5p
- hsa-miR-424-5p
- hsa-miR-455-5p
- hsa-miR-424-3p
- hsa-miR-744-5p
- hsa-miR-422a
- hsa-miR-4782-5p
- hsa-miR-7703
- hsa-miR-4790-3p
- hsa-miR-29c-3p
